serine-type endopeptidase inhibitor activity
Xenopus laevis, Gene Ontology annotations

Binds to and stops, prevents or reduces the activity of a serine-type endopeptidase.

Identifier: GO:0004867
Parent terms: is a endopeptidase inhibitor activity
Aspect: molecular function
Evidence codes: IEA electronic annotation

Genes annotated directly: enables, IEA (47):
- ambp.L (alpha-1-microglobulin/bikunin precursor L homeolog)
- aplp2.L (amyloid beta (A4) precursor-like protein 2 L homeolog)
- aplp2.S (amyloid beta (A4) precursor-like protein 2 S homeolog)
- app.L (amyloid beta precursor protein L homeolog)
- col6a3.L (collagen type VI alpha 3 chain L homeolog)
- col7a1.L (collagen type VII alpha 1 chain L homeolog)
- col7a1.S (collagen type VII alpha 1 chain S homeolog)
- crim1.L (cysteine rich transmembrane BMP regulator 1 (chordin-like) L homeolog)
- crim1.S (cysteine rich transmembrane BMP regulator 1 (chordin-like) S homeolog)
- itih2.L (inter-alpha-trypsin inhibitor heavy chain 2 L homeolog)
- itih2.S (inter-alpha-trypsin inhibitor heavy chain 2 S homeolog)
- itih5.L (inter-alpha-trypsin inhibitor heavy chain family member 5 L homeolog)
- itih5.S (inter-alpha-trypsin inhibitor heavy chain family member 5 S homeolog)
- serpina1.L (serpin peptidase inhibitor, clade A (alpha-1 antiproteinase, antitrypsin), member 1 L homeolog)
- serpina1.S (serpin peptidase inhibitor, clade A (alpha-1 antiproteinase, antitrypsin), member 1 S homeolog)
- serpina3.L (serpin peptidase inhibitor, clade A (alpha-1 antiproteinase, antitrypsin), member 3 L homeolog)
- serpina3k.L (serine (or cysteine) proteinase inhibitor, clade A, member 3K L homeolog)
- serpina6.L (serpin family A member 6 L homeolog)
- serpinb1.L (serpin family B member 1 L homeolog)
- serpinb1.S (serpin family B member 1 S homeolog)
- serpinb10.S (serpin peptidase inhibitor, clade B (ovalbumin), member 10 S homeolog)
- serpinb4.L (serpin peptidase inhibitor, clade B (ovalbumin), member 4 L homeolog)
- serpinb5.L (serpin peptidase inhibitor, clade B (ovalbumin), member 5 L homeolog)
- serpinb5.S (serpin peptidase inhibitor, clade B (ovalbumin), member 5 S homeolog)
- serpinb6.L (serpin family B member 6 L homeolog)
- serpinc1.L (serpin peptidase inhibitor, clade C (antithrombin), member 1 L homeolog)
- serpinc1.S (serpin peptidase inhibitor, clade C (antithrombin), member 1 S homeolog)
- serpind1.L (serpin peptidase inhibitor, clade D (heparin cofactor), member 1 L homeolog)
- serpind1.S (serpin peptidase inhibitor, clade D (heparin cofactor), member 1 S homeolog)
- serpine1.L (serpin peptidase inhibitor, clade E (nexin, plasminogen activator inhibitor type 1), member 1 L homeolog)
- serpine2.L (serpin peptidase inhibitor, clade E (nexin, plasminogen activator inhibitor type 1), member 2 L homeolog)
- serpine2.S (serpin peptidase inhibitor, clade E (nexin, plasminogen activator inhibitor type 1), member 2 S homeolog)
- serpinf1.L (serpin peptidase inhibitor, clade F (alpha-2 antiplasmin, pigment epithelium derived factor), member 1 L homeolog)
- serpinf2.L (serpin peptidase inhibitor, clade F (alpha-2 antiplasmin, pigment epithelium derived factor), member 2 L homeolog)
- serpinf2.S (serpin peptidase inhibitor, clade F (alpha-2 antiplasmin, pigment epithelium derived factor), member 2 S homeolog)
- serpinh1.L (serpin peptidase inhibitor, clade H (heat shock protein 47), member 1, (collagen binding protein 1) L homeolog)
- serpinh1.S (serpin peptidase inhibitor, clade H (heat shock protein 47), member 1, (collagen binding protein 1) S homeolog)
- serpini1.L (serpin family I member 1 L homeolog)
- serpini1.S (serpin family I member 1 S homeolog)
- serpini2.L (serpin peptidase inhibitor, clade I (pancpin), member 2 L homeolog)
- spink2.L (serine peptidase inhibitor Kazal type 2 L homeolog)
- spink2.S (serine peptidase inhibitor Kazal type 2 S homeolog)
- spint1.L (serine peptidase inhibitor, Kunitz type 1 L homeolog)
- spint2.L (serine peptidase inhibitor, Kunitz type, 2 L homeolog)
- tfpi2.L (tissue factor pathway inhibitor 2 L homeolog)
- tfpi2.S (tissue factor pathway inhibitor 2 S homeolog)
- wfikkn2.L (WAP, follistatin/kazal, immunoglobulin, kunitz and netrin domain containing 2 L homeolog)
